MTA1
Homo sapiens, miEAA, miRTarBase mature

microRNAs (41):
- hsa-miR-1184
- hsa-miR-1205
- hsa-miR-1226-5p
- hsa-miR-125a-3p
- hsa-miR-1323
- hsa-miR-17-3p
- hsa-miR-1914-3p
- hsa-miR-22-3p
- hsa-miR-30c-5p
- hsa-miR-3141
- hsa-miR-3151-5p
- hsa-miR-3158-5p
- hsa-miR-3180
- hsa-miR-3180-3p
- hsa-miR-3184-5p
- hsa-miR-3191-5p
- hsa-miR-3196
- hsa-miR-3616-3p
- hsa-miR-3665
- hsa-miR-3689d
- hsa-miR-423-5p
- hsa-miR-4710
- hsa-miR-4721
- hsa-miR-4768-5p
- hsa-miR-486-3p
- hsa-miR-4999-3p
- hsa-miR-5194
- hsa-miR-543
- hsa-miR-559
- hsa-miR-6134
- hsa-miR-657
- hsa-miR-661
- hsa-miR-6728-3p
- hsa-miR-6734-5p
- hsa-miR-6738-5p
- hsa-miR-6799-5p
- hsa-miR-6809-3p
- hsa-miR-6816-5p
- hsa-miR-6833-3p
- hsa-miR-6851-5p
- hsa-miR-92a-2-5p
